Organism: Homo sapiens
Source: GenCC gene-disease validity submissions

Genes (1):
- FGF23 (fibroblast growth factor 23): moderate (autosomal dominant, Ambry Genetics); strong (autosomal dominant, Labcorp Genetics (formerly Invitae)) PMID:9389727 PMID:11062477; supportive (autosomal dominant, Orphanet) PMID:11062477 PMID:19655082; strong (autosomal dominant, PanelApp Australia) PMID:11062477 PMID:34444516

Disease: autosomal dominant hypophosphatemic rickets
Identifier: MONDO:0008660
